Organism: Rattus norvegicus
Source: Rat Genome Database disease ontology annotations
Evidence codes: ISO sequence orthology

Genes annotated directly (1):
- Il1rn (interleukin 1 receptor antagonist): ISO PMID:20508732

Disease: Meibomian Gland Dysfunction
A chronic dysfunction of MEIBOMIAN GLANDS characterized by altered tear film stability and function due to a decrease or alteration in lipid quality/content in meibum. It is often associated with evaporative-type DRY EYE SYNDROME. (MESH)
Identifier: DOID:9001462
Synonyms: MGD; MG dysfunction; posterior blepharitis
Parent terms: is a blepharitis
